# pyruvyltransferase activity

Organism: Schizosaccharomyces pombe
Source: Gene Ontology annotations
Aspect: molecular function
Evidence codes: IDA direct assay

Catalysis of the transfer of a pyruvyl (oxopropanoyl) group from one compound to another.

Genes annotated directly (1):
- pvg1 (Golgi pyruvyl transferase Pvg1): enables, IDA PMID:23422075

Identifier: GO:0046919
Parent terms: is a acyltransferase activity, transferring groups other than amino-acyl groups
